Organism: Homo sapiens
Source: Harmonizome dataset DisGeNET Gene-Disease Associations
Set type: disease
Association: gene-disease associations curated from genetic association studies
Measurement: genetic association by data aggregation from genome-wide association and other genetic association studies

Genes (83):
- ACTB (actin beta)
- ADAM33 (ADAM metallopeptidase domain 33)
- AKR1C3 (aldo-keto reductase family 1 member C3)
- AR (androgen receptor)
- ARLN (allregulin)
- BAAT (bile acid-CoA:amino acid N-acyltransferase)
- BRCA1 (BRCA1 DNA repair associated)
- CBFB (core-binding factor subunit beta)
- CCL27 (C-C motif chemokine ligand 27)
- CCND1 (cyclin D1)
- CCND2 (cyclin D2)
- CD274 (CD274 molecule)
- CD44 (CD44 molecule (IN blood group))
- CDH1 (cadherin 1)
- CDKN1A (cyclin dependent kinase inhibitor 1A)
- CDKN2A (cyclin dependent kinase inhibitor 2A)
- CTLA4 (cytotoxic T-lymphocyte associated protein 4)
- CTNNB1 (catenin beta 1)
- CYP19A1 (cytochrome P450 family 19 subfamily A member 1)
- DNER (delta/notch like EGF repeat containing)
- DNMT1 (DNA methyltransferase 1)
- DNMT3B (DNA methyltransferase 3 beta)
- EGFL7 (EGF like domain multiple 7)
- EGFR (epidermal growth factor receptor)
- ERBB2 (erb-b2 receptor tyrosine kinase 2)
- ESR1 (estrogen receptor 1)
- ESYT1 (extended synaptotagmin 1)
- ETV6 (ETS variant transcription factor 6)
- FABP4 (fatty acid binding protein 4)
- FGF3 (fibroblast growth factor 3)
- FGFR1 (fibroblast growth factor receptor 1)
- FLNC (filamin C)
- FMO2 (flavin containing dimethylaniline monoxygenase 2)
- FOXA1 (forkhead box A1)
- FOXP1 (forkhead box P1)
- FUS (FUS DNA/RNA binding protein)
- GATA3 (GATA binding protein 3)
- GLI1 (GLI family zinc finger 1)
- HSD17B2 (hydroxysteroid 17-beta dehydrogenase 2)
- IGF1 (insulin like growth factor 1)
- IGF1R (insulin like growth factor 1 receptor)
- INSR (insulin receptor)
- IRS2 (insulin receptor substrate 2)
- ISL1 (ISL LIM homeobox 1)
- ITGAX (integrin subunit alpha X)
- KIT (KIT proto-oncogene, receptor tyrosine kinase)
- LIPE (lipase E, hormone sensitive type)
- LMLN (leishmanolysin like peptidase)
- LMNA (lamin A/C)
- MDM4 (MDM4 regulator of p53)
- MSMB (microseminoprotein beta)
- MST1 (macrophage stimulating 1)
- MYC (MYC proto-oncogene, bHLH transcription factor)
- NCOA3 (nuclear receptor coactivator 3)
- NOS1 (nitric oxide synthase 1)
- NOS2 (nitric oxide synthase 2)
- NR1D1 (nuclear receptor subfamily 1 group D member 1)
- NTRK3 (neurotrophic receptor tyrosine kinase 3)
- OTUD4 (OTU deubiquitinase 4)
- PGR (progesterone receptor)
- PIK3CA (phosphatidylinositol-4,5-bisphosphate 3-kinase catalytic subunit alpha)
- PIK3CB (phosphatidylinositol-4,5-bisphosphate 3-kinase catalytic subunit beta)
- PIK3CD (phosphatidylinositol-4,5-bisphosphate 3-kinase catalytic subunit delta)
- PIK3CG (phosphatidylinositol-4,5-bisphosphate 3-kinase catalytic subunit gamma)
- PIPOX (pipecolic acid and sarcosine oxidase)
- PLIN1 (perilipin 1)
- PRKCZ (protein kinase C zeta)
- PSCA (prostate stem cell antigen)
- PTEN (phosphatase and tensin homolog)
- PTGS2 (prostaglandin-endoperoxide synthase 2)
- SCGB3A1 (secretoglobin family 3A member 1)
- SNAI1 (snail family transcriptional repressor 1)
- SULT1E1 (sulfotransferase family 1E member 1)
- SULT4A1 (sulfotransferase family 4A member 1)
- THRA (thyroid hormone receptor alpha)
- TIMP1 (TIMP metallopeptidase inhibitor 1)
- TMPRSS13 (transmembrane serine protease 13)
- TP53 (tumor protein p53)
- TP53BP2 (tumor protein p53 binding protein 2)
- UPK2 (uroplakin 2)
- VEGFA (vascular endothelial growth factor A)
- WNT11 (Wnt family member 11)
- WNT4 (Wnt family member 4)

Gene set: Invasive Lobular Breast Carcinoma
Link: https://www.disgenet.org/browser/0/1/0/C0279565
